# OVCAR-5

Organism: Homo sapiens
Source: Enrichr library DepMap CRISPR GeneDependency CellLines 2023
Set type: genes whose CRISPR knockout reduces the fitness of a cancer cell line
Resource: https://depmap.org/

Genes (330):
PSTK, SETDB1, C9orf78, DPY30, ALG5, MT2A, COG4, RAB10, UMPS, SNAP29, POU2F1, TSEN34, SLC7A4, IPMK, POLR3D, BET1, DPH1, ODR4, EGFR, ATP13A1, SMG1, DPM2, RPL6, UGP2, CSH2,
MESD, RPS2, SFTA2, MED10, CLCC1, XRCC2, HNRNPA0, NISCH, ADAT3, FLII, ORC3, CASC3, CPAP, DROSHA, NCOA4, RPL21, VCL, SERPIND1, VPS4B, PKN2, BRAP, NAA35, UBIAD1, UTP14A, EIF1AY,
ZZZ3, UFC1, EEF1E1, RPL15, IGF1R, GOLGA6L6, CYB5B, ZNF622, UBE2V1, SOWAHC, BRAT1, SMARCA4, MED7, GATAD2A, WAC, GOLGA8N, FBXO42, MTHFD1, CHMP1A, RAB7A, PRPF39, DDA1, C18ORF21, NDE1, ZFP36L1,
RTTN, RPL23A, GPAA1, FCGR1A, DOLK, VMA21, KRTAP21-1, BNIP2, NXT1, ATIC, PTBP1, TSC22D2, IDH3A, ZFC3H1, KATNB1, OLFML3, RBM10, TLN1, TKT, PSMG1, NPEPPS, MBTD1, KRAS, SNRPD3, BCAR1,
LCE2C, RANBP1, RPL7L1, KMT2B, TNS3, STN1, SAP130, ZNF638, RPIA, ITGB5, DDX1, SLC2A1, TAF1D, TRAF2, MCMBP, PTMS, SLC7A5, RFC1, ZNF658, CD2BP2, SINHCAF, ALG8, MGAT1, TADA2A, YWHAZ,
LZTR1, ATXN10, FAF2, PIK3CA, DNLZ, MRE11, AIP, LENG8, GLMN, CDC25B, MMACHC, CUL2, DPY19L2, PIK3R4, CBX1, ALG6, ANKRD11, SREBF1, TGIF1, CTC1, FERMT2, TEDC1, GSDMA, RBM18, LIN54,
TBL1XR1, WDR70, MBTPS2, HSPA13, VEZF1, ELMO2, NPM1, UFM1, CMIP, LSM12, RPL13A, ITPK1, UFL1, LIAS, RXRA, RGP1, LCE1F, SREK1, NAF1, DOLPP1, EIF5AL1, NSMCE1, ARPC2, ASH2L, MED19,
TXNRD1, USE1, MAPK1, SLC39A10, RPL35A, NKAPD1, UFSP2, STT3A, CXXC1, NME2, TEAD1, CCDC6, NCKAP1, WDR4, DPM3, SCYL1, VEZT, RBM33, CNN2, RRN3, TUBB4B, NSMCE4A, H2BC18, ALG10B, SNRNP48,
TUBD1, BRD2, GOLGA8R, COP1, EIF5B, RAPH1, KMT2A, TEDC2, NSMCE2, TRAPPC2L, PNISR, YEATS2, KPNA2, NUP58, SLC38A2, MEN1, ZRANB2, RPSA, DLD, RFK, STK40, INTS10, WDR73, SCAF1, TFG,
EPG5, ADAT2, IMPDH2, GGNBP2, TPRKB, RHOA, HNF1B, SOCS3, CDK6, VPS16, COG2, NFYA, FOXM1, GNB1, THAP7, TUBE1, NSRP1, INTS14, DYRK1A, PC, GCSH, RBSN, OR1E2, AHCYL1, VPS4A,
UAP1, OST4, POT1, TUBG2, LRRC37B, RHOT1, HEMK2, THOC6, EEF1A1, ABHD17A, RAF1, EFNA5, SEPHS2, WWTR1, C19orf25, SLC35A2, RNASEK, DLST, LRRC37A2, PTK2, EPOP, METTL1, WDR36, PMM2, HUS1,
INTS13, GON4L, PPCS, ACSL3, NUP35, RPS10, GART, EXOC2, ASCC3, SHOC2, ITGAV, MTR, FPGS, BRD1, UBA5, VPS52, TAF13, COASY, PNKP, ZNF236, CHKA, BRCA2, RABIF, TEN1, ARID1A,
SPATA31A7, CAD, INTS4, PFAS, DHODH, EXOC4, AIFM3, ILK, CTBP2, PDCL3, ITGB3, INTS15, LAGE3, LAMTOR4, AMY2A, CTAGE9, CWC25, BAP1, PIGS, APH1A, NAMPT, ADSS2, SLC3A2, PGM3, GMNN,
EXOC8, UXS1, CDK5RAP3, MPI, RPL36A
